# Reduced visual acuity

Organism: Homo sapiens
Source: DisGeNET, all sources
Class: Finding

Score 0.1 to 0.3 (147):
ABCA4 ACO2 AHR AIRE ABCC6 ARL3 ARSA CACNA1F CAMK2B LYST CLCN7 TPP1 CRX CYP27A1 TIMM8A DLD FBN2 FXN OPN1MW GNAT1 GNB3 GRM6 GUCA1A GUCY2D HK1
IMPDH1 KCNJ13 KIF11 KRT3 KRT12 LRP5 LRPAP1 TACSTD2 MAG MARK3 MC1R MITF TRPM1 MMP19 NDP OCA2 OCRL OPA1 PRDX1 PAX6 PDE6C PDE6H PDE6B PPT1 PSAP
RBP3 RBP4 OPN1LW PRPH2 RHO GRK1 RPGR SAG SALL2 SH3BP2 SLC1A3 ELOVL4 ZEB1 NR2F1 TGFBI TUB TULP1 TYR CLRN1 BEST1 MAPKAPK3 FZD4 AP3B1 PROM1 SLC24A1
LRAT TUBB4B KIF1C HPS5 CHP1 PUF60 ATF6 ARHGEF18 CRB1 ZFYVE26 SLC39A14 ARL2BP AIPL1 PRPF6 MMACHC PRPF31 TUBGCP4 SCAPER IMPG2 SEPSECS NBAS CNGB3 RCBTB1 POMGNT1 TENM3
VPS11 INPP5E CABP4 RPGRIP1 RALGAPB KIDINS220 WDR19 NYX XYLT1 XYLT2 ELOVL1 PORCN ZNF408 HPS6 GRHL2 CEP290 OPA3 PITPNM3 MFRP SLC4A11 DTNBP1 POMK TMEM126A RTN4IP1 SELENOI
HPS4 FRMD7 MTRFR CHRDL1 RFT1 REEP6 CACNA2D4 TUBA3D TTC8 DRAM2 SLC38A8 CFAP418 VPS13B PRIMPOL MFSD8 POC1B SLC24A5 LRIT3 BLOC1S3 MIR184 MIR204 GPR179

UMLS: C0234632
